Organism: Caenorhabditis elegans
Source: Alliance of Genome Resources curated wild-type expression

Genes expressed here (3):
- elt-3 (Transcription factor elt-3): (Nematoda Life Stage, immunohistochemistry) PMID:10191044
- nhr-2 (Nuclear hormone receptor family member nhr-2): (Nematoda Life Stage, immunohistochemistry) PMID:9133437
- pal-1 (Homeobox protein pal-1): (Nematoda Life Stage, immunohistochemistry) PMID:11133155

Structure: Cpaaap
Embryonic cell of lineage Cpaaap fuses into embryonic large hypodermal syncytium hyp7.
Identifier: WBbt:0006357
Parent terms: is a embryonic cell; is a hyp7 precursor cell
